# increased circulating estrogen level

Organism: Mus musculus (genes given as human orthologs)
Source: Harmonizome dataset MPO Gene-Phenotype Associations
Set type: phenotype
Association: gene-phenotype associations from phenotyping studies of knockout mice
Measurement: association by various assays depending on phenotype

greater than normal blood concentration of any substance that causes development of the female reproductive organs and secondary sexual characteristics (Mammalian Phenotype Ontology, MP_0003370)

Genes (15):
- LHCGR (luteinizing hormone/choriogonadotropin receptor)
- NR1H3 (nuclear receptor subfamily 1 group H member 3)
- NCOA1 (nuclear receptor coactivator 1)
- ESR1 (estrogen receptor 1)
- TIMP1 (TIMP metallopeptidase inhibitor 1)
- CLOCK (clock circadian regulator)
- CNR1 (cannabinoid receptor 1)
- GPRC6A (G protein-coupled receptor class C group 6 member A)
- SULT1E1 (sulfotransferase family 1E member 1)
- GNRHR (gonadotropin releasing hormone receptor)
- GNRH1 (gonadotropin releasing hormone 1)
- CHST10 (carbohydrate sulfotransferase 10)
- INHA (inhibin subunit alpha)
- BGLAP (bone gamma-carboxyglutamate protein)
- NOS3 (nitric oxide synthase 3)

Link: http://www.informatics.jax.org/searches/Phat.cgi?id=MP:0003370
